MIR24-1 (Homo sapiens): relations recorded in curated interaction databases

MIR24-1 interacts with RIGI (BioGRID) [PMID 32513696].